Organism: Mus musculus
Source: Gene Ontology annotations
Aspect: biological process
Evidence codes: IEA electronic annotation; IMP mutant phenotype; ISO sequence orthology

Genes annotated directly (1):
- Larp7 (La ribonucleoprotein 7, transcriptional regulator): involved in, IMP PMID:32017896; IEA; ISO

GO term: U6 2'-O-snRNA methylation
The posttranscriptional addition a methyl group to the 2'-oxygen atom of a nucleotide residue in an U6 snRNA molecule.
Identifier: GO:1990438
Parent terms: is a snRNA 2'-O-methylation
